# single-organism metabolic process (part 2 of 2)

Organism: Homo sapiens
Source: Harmonizome dataset GO Biological Process Annotations 2015
Set type: biological process

A metabolic process - chemical reactions and pathways, including anabolism and catabolism, by which living organisms transform chemical substances - which involves a single organism. (Gene Ontology, GO_0044710)

Genes, continued:
MBL2, MBOAT1, MBOAT2, MBOAT7, MBTPS1, MBTPS2, MC1R, MC4R, MCAT, MCCC1, MCCC2, MCEE, MCFD2, MCM8, MCM9, MCRS1, MDC1, MDH1, MDH1B, MDH2, ME1, ME2, ME3, MEAF6, MECP2,
MECR, MED1, MED24, MEF2A, MEF2C, MEI4, MEIOB, MEN1, MGAM, MGAT1, MGAT2, MGAT3, MGAT4A, MGAT4B, MGAT4C, MGAT5, MGAT5B, MGLL, MGME1, MGMT, MGST1, MGST2, MGST3, MICAL1, MICAL2,
MICAL3, MID1IP1, MIF, MINK1, MINPP1, MIOX, MLEC, MLH1, MLH3, MLX, MLXIPL, MLYCD, MMAA, MMAB, MMACHC, MMADHC, MME, MMP1, MMP10, MMP11, MMP12, MMP13, MMP14, MMP15, MMP16,
MMP19, MMP2, MMP20, MMP26, MMP27, MMP3, MMP7, MMP8, MMP9, MMS19, MMS22L, MMUT, MNAT1, MOCOS, MOCS1, MOCS2, MOCS3, MOGAT1, MOGAT2, MOGAT3, MOGS, MORC2, MORF4L1, MORF4L2, MOS,
MOXD1, MPC1, MPC2, MPDU1, MPG, MPI, MPO, MPP1, MPP2, MPP3, MPPE1, MPST, MRAP2, MRC2, MRE11, MRI1, MRPL1, MRPL10, MRPL11, MRPL12, MRPL13, MRPL14, MRPL15, MRPL16, MRPL17,
MRPL18, MRPL19, MRPL2, MRPL20, MRPL21, MRPL22, MRPL23, MRPL24, MRPL27, MRPL28, MRPL3, MRPL30, MRPL32, MRPL33, MRPL34, MRPL35, MRPL36, MRPL37, MRPL38, MRPL39, MRPL4, MRPL40, MRPL41, MRPL42, MRPL43,
MRPL44, MRPL46, MRPL47, MRPL48, MRPL49, MRPL50, MRPL51, MRPL52, MRPL53, MRPL54, MRPL55, MRPL58, MRPL9, MRPS10, MRPS11, MRPS12, MRPS14, MRPS15, MRPS16, MRPS17, MRPS18A, MRPS18B, MRPS18C, MRPS21, MRPS22,
MRPS23, MRPS24, MRPS25, MRPS26, MRPS27, MRPS28, MRPS30, MRPS31, MRPS33, MRPS34, MRPS35, MRPS5, MRPS6, MRPS7, MRPS9, MRRF, MSH2, MSH3, MSH4, MSH5, MSH6, MSL1, MSL2, MSL3, MSMO1,
MSRA, MSRB1, MSRB2, MSRB3, MT-ATP6, MT-ATP8, MT-CO1, MT-CO2, MT-CO3, MT-CYB, MT-ND1, MT-ND2, MT-ND3, MT-ND4, MT-ND4L, MT-ND5, MT-ND6, MT3, MTA1, MTA2, MTAP, MTARC1, MTARC2, MTERF1, MTERF4,
MTFMT, MTFR1, MTFR2, MTHFD1, MTHFD1L, MTHFD2, MTHFD2L, MTHFR, MTIF2, MTIF3, MTM1, MTMR1, MTMR14, MTMR2, MTMR3, MTMR4, MTMR6, MTMR7, MTO1, MTOR, MTR, MTRF1L, MTRR, MTTP, MUC1,
MUC13, MUC15, MUC16, MUC17, MUC2, MUC20, MUC21, MUC4, MUC5B, MUC6, MUC7, MUCL1, MUM1, MUS81, MUTYH, MVD, MVK, MVP, MYBBP1A, MYC, MYO5A, MYOD1, MYSM1, NAA40, NAA50,
NAA60, NAAA, NABP1, NABP2, NACC2, NADK, NADK2, NADSYN1, NAGA, NAGK, NAGLU, NAGPA, NAGS, NAMPT, NANP, NANS, NAPEPLD, NAPRT, NARS1, NARS2, NAT1, NAT2, NAXD, NAXE, NBN,
NBR1, NCAN, NCAPD2, NCAPD3, NCAPG, NCAPG2, NCAPH, NCAPH2, NCEH1, NCF1, NCF2, NCF4, NCOA1, NCOA2, NCOA3, NCOA6, NCOR1, NCOR2, NDNF, NDOR1, NDST1, NDST2, NDST3, NDST4, NDUFA1,
NDUFA10, NDUFA11, NDUFA12, NDUFA13, NDUFA2, NDUFA3, NDUFA5, NDUFA6, NDUFA7, NDUFA8, NDUFA9, NDUFAB1, NDUFAF1, NDUFAF2, NDUFB1, NDUFB10, NDUFB11, NDUFB2, NDUFB3, NDUFB4, NDUFB5, NDUFB6, NDUFB7, NDUFB8, NDUFB9,
NDUFC1, NDUFC2, NDUFC2-KCTD14, NDUFS1, NDUFS2, NDUFS3, NDUFS4, NDUFS5, NDUFS6, NDUFS7, NDUFS8, NDUFV1, NDUFV2, NDUFV3, NEDD4, NEIL1, NEIL2, NEIL3, NEK1, NEK11, NEK4, NEU1, NEU2, NEU3, NEU4,
NEXMIF, NF1, NFATC3, NFATC4, NFE2L1, NFRKB, NFS1, NFYA, NFYB, NFYC, NHEJ1, NHLRC1, NIPSNAP2, NISCH, NIT2, NKX2-1, NKX2-3, NLK, NLRP11, NME1, NME3, NME4, NME5, NME6, NME7,
NME8, NME9, NMNAT1, NMNAT2, NMNAT3, NMRK1, NMRK2, NNMT, NNT, NOA1, NOD1, NOD2, NONO, NOS1, NOS2, NOS3, NOSIP, NOSTRIN, NOX1, NOX3, NOX4, NOX5, NOXRED1, NPAS2, NPC1,
NPC1L1, NPC2, NPHS1, NPL, NPM1, NPPA, NPPB, NPPC, NPR1, NPR2, NPY1R, NQO1, NQO2, NR0B1, NR0B2, NR1D1, NR1H2, NR1H4, NR1I2, NR2F2, NR3C1, NR5A2, NRAS, NRF1, NRG1,
NRTN, NSD1, NSD2, NSD3, NSDHL, NSF, NSMAF, NSMCE1, NSMCE2, NSMCE3, NSMCE4A, NT5C, NT5C1A, NT5C2, NT5C3A, NT5C3B, NT5E, NT5M, NTHL1, NUBP1, NUBP2, NUDT1, NUDT10, NUDT11, NUDT12,
NUDT15, NUDT16, NUDT18, NUDT3, NUDT4, NUDT5, NUDT7, NUDT9, NUP107, NUP133, NUP153, NUP155, NUP160, NUP188, NUP205, NUP210, NUP214, NUP35, NUP37, NUP42, NUP43, NUP50, NUP54, NUP58, NUP62,
NUP85, NUP88, NUP93, NUP98, NUS1, NUSAP1, NXN, OARD1, OAS1, OAS2, OAT, OAZ1, OAZ2, OAZ3, OC90, OCA2, OCLN, OCRL, ODC1, ODR4, OGA, OGDH, OGDHL, OGFOD1, OGFOD2,
OGFOD3, OGG1, OGN, OGT, OLAH, OMA1, OMD, ONECUT1, OPLAH, OPN1SW, OPTN, ORMDL1, ORMDL2, ORMDL3, OSBPL1A, OSBPL5, OSGEP, OSGEPL1, OSTC, OTC, OTOG, OTUB1, OXA1L, OXCT1, OXCT2,
OXNAD1, OXR1, OXSM, OXSR1, OXTR, P2RX1, P2RX7, P3H1, P3H2, P3H3, P4HA1, P4HA2, P4HA3, P4HB, P4HTM, PADI1, PADI2, PADI3, PADI4, PADI6, PAF1, PAFAH1B1, PAFAH1B2, PAFAH1B3, PAFAH2,
PAH, PAICS, PAK1, PAK2, PAK3, PAK4, PAK5, PAK6, PALB2, PAM, PANK1, PANK2, PANK3, PANK4, PAOX, PAPSS1, PAPSS2, PARK7, PARP1, PARP10, PARP16, PARP2, PARP3, PARP4, PARP9,
PARPBP, PARS2, PAX2, PAXIP1, PAXX, PBX1, PC, PCBD1, PCBD2, PCCA, PCCB, PCDH12, PCGF1, PCGF2, PCK1, PCK2, PCLAF, PCNA, PCSK9, PCTP, PCYOX1, PCYOX1L, PCYT1A, PCYT1B, PCYT2,
PDE10A, PDE11A, PDE1A, PDE1B, PDE2A, PDE3A, PDE3B, PDE4A, PDE4B, PDE4C, PDE4D, PDE5A, PDE6A, PDE6B, PDE7A, PDE7B, PDE8A, PDE8B, PDGFRA, PDGFRB, PDHA1, PDHA2, PDHB, PDHX, PDIA2,
PDIA3, PDIA5, PDK1, PDK2, PDK3, PDK4, PDP1, PDP2, PDPN, PDPR, PDSS1, PDSS2, PDX1, PDXK, PDXP, PDZD11, PECR, PEMT, PEPD, PER1, PER2, PEX11A, PEX13, PEX2, PEX7,
PFAS, PFKFB1, PFKFB2, PFKFB3, PFKFB4, PFKL, PFKM, PFKP, PGAM1, PGAM2, PGAM4, PGAP2, PGAP3, PGD, PGK1, PGK2, PGLS, PGM1, PGM2, PGM2L1, PGM3, PGM5, PGS1, PHB1, PHC1,
PHF13, PHF2, PHF20, PHF8, PHGDH, PHKA1, PHKA2, PHKB, PHKG1, PHKG2, PHOSPHO1, PHYH, PHYHD1, PI4K2A, PI4K2B, PI4KA, PI4KB, PICALM, PID1, PIF1, PIGA, PIGB, PIGC, PIGF, PIGG,
PIGH, PIGL, PIGM, PIGN, PIGO, PIGP, PIGQ, PIGU, PIGV, PIGW, PIGX, PIGY, PIGZ, PIK3C2A, PIK3C2B, PIK3C2G, PIK3C3, PIK3CA, PIK3CB, PIK3CD, PIK3CG, PIK3R1, PIK3R2, PIK3R3, PIK3R4,
PIK3R5, PIK3R6, PIKFYVE, PIM3, PINK1, PINX1, PIP4K2A, PIP4K2B, PIP4K2C, PIP5K1A, PIP5K1B, PIP5K1C, PIP5KL1, PIPOX, PIR, PISD, PITPNA, PITPNB, PITPNM1, PITPNM3, PKLR, PKM, PKN1, PLA1A, PLA2G10,
PLA2G12A, PLA2G12B, PLA2G15, PLA2G1B, PLA2G2A, PLA2G2D, PLA2G2E, PLA2G2F, PLA2G3, PLA2G4A, PLA2G4C, PLA2G4D, PLA2G4E, PLA2G4F, PLA2G5, PLA2G6, PLA2G7, PLAA, PLAAT2, PLAAT3, PLAAT4, PLAGL2, PLB1, PLBD1, PLBD2,
PLCB1, PLCB2, PLCB3, PLCB4, PLCD1, PLCD3, PLCD4, PLCE1, PLCG1, PLCG2, PLCH1, PLCH2, PLCL1, PLCL2, PLCXD1, PLCXD2, PLCXD3, PLCZ1, PLD1, PLD2, PLD3, PLD4, PLD6, PLEK, PLEKHA1,
PLIN1, PLIN2, PLK1, PLOD1, PLOD2, PLOD3, PLP1, PLPBP, PLPP1, PLPP2, PLPP3, PLPP4, PLPP5, PLPPR4, PLSCR1, PLTP, PLVAP, PMEL, PMM1, PMM2, PMS1, PMS2, PMVK, PNKP, PNLIP,
PNLIPRP1, PNLIPRP2, PNLIPRP3, PNMT, PNP, PNPLA1, PNPLA2, PNPLA3, PNPLA4, PNPLA5, PNPLA6, PNPLA7, PNPLA8, PNPO, PNPT1, POC1B-GALNT4, POFUT1, POFUT2, POFUT3, POFUT4, POGLUT1, POLA1, POLA2, POLB, POLD1,
POLD2, POLD3, POLD4, POLE, POLE2, POLE3, POLE4, POLG2, POLH, POLI, POLK, POLL, POLM, POLN, POLQ, POLR2A, POLR2B, POLR2C, POLR2D, POLR2E, POLR2F, POLR2G, POLR2H, POLR2I, POLR2J,
POLR2K, POLR2L, POLRMT, POM121, POMGNT1, POMGNT2, POMK, POMT1, POMT2, PON1, PON3, POR, POT1, POU4F2, PPA1, PPA2, PPARA, PPARD, PPARG, PPARGC1A, PPARGC1B, PPAT, PPCDC, PPCS, PPIP5K1,
PPIP5K2, PPM1F, PPM1L, PPME1, PPOX, PPP1CA, PPP1CB, PPP1CC, PPP1R1A, PPP1R2, PPP1R3A, PPP1R3B, PPP1R3C, PPP1R3D, PPP1R3E, PPP2CA, PPP2R1A, PPP2R5D, PPP5C, PPT1, PRCP, PRDM14, PRDM2, PRDM5, PRDM6,
PRDM7, PRDM8, PRDM9, PRDX1, PRDX2, PRDX3, PRDX4, PRDX5, PRDX6, PREB, PRELP, PRG3, PRIM1, PRIM2, PRIMPOL, PRKAA1, PRKAA2, PRKAB1, PRKAB2, PRKACA, PRKACB, PRKACG, PRKAG1, PRKAG2, PRKAG3,
PRKAR1A, PRKAR1B, PRKAR2A, PRKAR2B, PRKCA, PRKCB, PRKCSH, PRKD1, PRKDC, PRKG2, PRKN, PRKRA, PRLH, PRLR, PRM1, PRM2, PRMT1, PRMT2, PRMT3, PRMT5, PRMT6, PRMT7, PRMT8, PROCA1, PRODH,
PRODH2, PRPF19, PRPS1, PRPS1L1, PRPS2, PRPSAP1, PRPSAP2, PRSS1, PRSS2, PRSS3, PRTFDC1, PRTN3, PRXL2A, PRXL2B, PSAP, PSAPL1, PSAT1, PSEN1, PSMA1, PSMA2, PSMA3, PSMA4, PSMA5, PSMA6, PSMA7,
PSMA8, PSMB1, PSMB10, PSMB11, PSMB2, PSMB3, PSMB4, PSMB5, PSMB6, PSMB7, PSMB8, PSMB9, PSMC1, PSMC2, PSMC3, PSMC4, PSMC5, PSMC6, PSMD1, PSMD10, PSMD11, PSMD12, PSMD13, PSMD14, PSMD2,
PSMD3, PSMD4, PSMD5, PSMD6, PSMD7, PSMD8, PSMD9, PSME1, PSME2, PSME3, PSME4, PSMF1, PSPH, PTAFR, PTCD3, PTDSS1, PTDSS2, PTEN, PTGDR, PTGDS, PTGER4, PTGES, PTGES2, PTGES3, PTGIS,
PTGR1, PTGR2, PTGR3, PTGS1, PTGS2, PTH, PTHLH, PTK2B, PTPMT1, PTPN11, PTRH1, PTS, PTTG1, PUDP, PXDN, PXDNL, PXYLP1, PYCR1, PYCR2, PYCR3, PYGB, PYGL, PYGM, PYROXD1, PYROXD2,
PYURF, QARS, QDPR, QKI, QPRT, QRSL1, QSOX1, QSOX2, QTRT1, QTRT2, RAB31, RAB5A, RAD1, RAD17, RAD18, RAD21, RAD21L1, RAD23A, RAD23B, RAD50, RAD51, RAD51AP1, RAD51B, RAD51C, RAD51D,
RAD52, RAD54B, RAD54L, RAD9A, RAD9B, RAE1, RAF1, RAG1, RAMP1, RAMP2, RAMP3, RAN, RANBP2, RAP1A, RAPGEF2, RAPGEF3, RAPGEF4, RARRES2, RARS1, RARS2, RASGRP3, RB1CC1, RBBP5, RBBP8, RBKS,
RBM3, RBM4, RBP1, RBP2, RBP3, RBP4, RBX1, RCOR1, RDH10, RDH11, RDH12, RDH13, RDH14, RDH16, RDH5, RDH8, RDM1, REC8, RECQL, RECQL4, RECQL5, RELA, RENBP, REST, RET,
RETSAT, REV1, REV3L, REXO2, RFC1, RFC2, RFC3, RFC4, RFC5, RFESD, RFK, RFT1, RFWD3, RGCC, RGL1, RGN, RHAG, RHBDD3, RHNO1, RHO, RING1, RIOX1, RIOX2, RIPK1, RIPK2,
RIPK3, RLBP1, RNASEH2A, RNASEH2B, RNF126, RNF168, RNF2, RNF20, RNF212, RNF40, RNF5, RNF8, RNLS, RNPEP, RNPEPL1, ROR2, RORA, RP2, RPA1, RPA2, RPA3, RPA4, RPAIN, RPE, RPE65,
RPEL1, RPIA, RPN1, RPN2, RPS27A, RPS27L, RPS3, RPS6KA1, RPS6KA2, RPS6KA3, RPS6KA4, RPS6KA5, RRM1, RRM2, RRM2B, RSAD1, RTEL1, RTF1, RTN4IP1, RUVBL1, RUVBL2, RXRA, RXYLT1, RYBP, SACM1L,
SALL1, SAMD8, SAMHD1, SAP130, SAR1B, SARDH, SARS1, SARS2, SAT1, SATB1, SBK2, SC5D, SCAP, SCARB1, SCARF1, SCCPDH, SCD, SCD5, SCG2, SCLY, SCO2, SCP2, SCPEP1, SCYL2, SDC1,
SDC2, SDC3, SDC4, SDF2, SDF2L1, SDHA, SDHAF2, SDHB, SDHC, SDHD, SDR16C5, SDR39U1, SDR42E1, SDR9C7, SDS, SDSL, SEC13, SEC23A, SEC24A, SEC24B, SEC24C, SEC24D, SEC31A, SEH1L, SELENOI,
SEM1, SEPHS2, SERAC1, SERINC1, SERINC2, SERINC3, SERINC4, SERINC5, SERP1, SERPINA6, SERPING1, SERPINH1, SESN2, SETD1A, SETD1B, SETD2, SETD3, SETD7, SETDB1, SETDB2, SETMAR, SETX, SFPQ, SFR1, SFTPB,
SGF29, SGMS1, SGMS2, SGPL1, SGPP1, SGPP2, SGSH, SH2D3A, SH2D3C, SH3BGRL3, SH3YL1, SHANK3, SHC1, SHH, SHMT1, SHMT2, SHPK, SHPRH, SI, SIN3A, SIN3B, SIRT1, SIRT2, SIRT3, SIRT4,
SIRT5, SIRT6, SIRT7, SKIC8, SKP1, SLBP, SLC10A1, SLC10A2, SLC11A1, SLC11A2, SLC16A1, SLC16A11, SLC16A3, SLC16A8, SLC16A9, SLC17A1, SLC17A3, SLC17A5, SLC19A1, SLC19A2, SLC19A3, SLC1A3, SLC22A1, SLC22A11, SLC22A12,
SLC22A2, SLC22A3, SLC22A4, SLC23A1, SLC23A2, SLC25A1, SLC25A10, SLC25A11, SLC25A12, SLC25A13, SLC25A14, SLC25A15, SLC25A16, SLC25A17, SLC25A2, SLC25A20, SLC25A21, SLC25A25, SLC25A28, SLC25A32, SLC25A33, SLC25A37, SLC25A38, SLC25A39, SLC25A4,
SLC25A5, SLC25A6, SLC26A1, SLC26A2, SLC27A1, SLC27A2, SLC27A3, SLC27A4, SLC27A5, SLC27A6, SLC2A1, SLC2A2, SLC2A3, SLC2A4, SLC2A5, SLC2A9, SLC30A9, SLC34A1, SLC35A1, SLC35A2, SLC35A3, SLC35B2, SLC35B3, SLC35C1, SLC35D1,
SLC35D2, SLC35H1, SLC37A4, SLC3A1, SLC44A1, SLC44A2, SLC44A3, SLC44A4, SLC44A5, SLC45A2, SLC46A1, SLC4A1, SLC52A3, SLC5A1, SLC5A5, SLC5A6, SLC5A7, SLC6A14, SLC6A6, SLC6A8, SLC7A2, SLC7A4, SLC7A5, SLC7A6, SLC7A7,
SLC7A8, SLC9A1, SLCO1A2, SLCO1B1, SLCO1B3, SLK, SLX4, SMAD1, SMARCA4, SMARCA5, SMARCAD1, SMARCAL1, SMARCB1, SMARCD3, SMC1A, SMC2, SMC3, SMC4, SMC5, SMC6, SMG1, SMG6, SMOX, SMPD1, SMPD2,
SMPD3, SMPD4, SMPDL3A, SMPDL3B, SMS, SMUG1, SMYD1, SMYD2, SMYD3, SNAP25, SNCA, SNIP1, SNX1, SNX17, SOAT1, SOAT2, SOD1, SOD2, SOD3, SORD, SORL1, SOX2, SOX9, SP1, SP100,
SPATA18, SPATA22, SPHK1, SPHK2, SPI1, SPIDR, SPNS2, SPO11, SPOCK2, SPOCK3, SPON1, SPR, SPRTN, SPTLC1, SPTLC2, SPTLC3, SPTSSA, SPTSSB, SQLE, SQOR, SQSTM1, SRCAP, SRD5A1, SRD5A2, SRD5A3,
SREBF1, SREBF2, SRM, SRPK1, SRR, SRXN1, SSRP1, SSTR4, ST3GAL1, ST3GAL2, ST3GAL3, ST3GAL4, ST3GAL5, ST3GAL6, ST6GAL1, ST6GAL2, ST6GALNAC1, ST6GALNAC2, ST6GALNAC3, ST6GALNAC4, ST6GALNAC5, ST6GALNAC6, ST8SIA1, ST8SIA2, ST8SIA3,
ST8SIA4, ST8SIA5, ST8SIA6, STAB1, STAB2, STAR, STARD3, STARD5, STAT5A, STAT5B, STEAP1, STEAP1B, STEAP2, STEAP3, STEAP4, STK10, STK11, STK24, STK25, STK3, STK39, STK4, STK40, STN1, STOML2,
STRA13, STRA6, STRA8, STRADB, STS, STT3A, STT3B, STUB1, STX1A, STXBP1, SUCLA2, SUCLG1, SUCLG2, SUDS3, SULF1, SULF2, SULT1A1, SULT1A2, SULT1B1, SULT1C2, SULT1C4, SULT1E1, SULT2A1, SULT2B1, SULT4A1,
SUMF1, SUMO1, SUOX, SUPT16H, SUPT3H, SUPT7L, SUPV3L1, SURF1, SUSD4, SUV39H1, SUV39H2, SUZ12, SWAP70, SWI5, SWSAP1, SYCE3, SYCP1, SYK, SYNJ1, SYNJ2, SYT5, SYVN1, TAAR1, TAB1, TAB2,
TAB3, TADA1, TADA2A, TADA3, TAF1, TAF10, TAF1L, TAF5, TAF5L, TAF6L, TAF9, TAFAZZIN, TALDO1, TAMM41, TAOK1, TAOK2, TAOK3, TARBP2, TARS1, TARS2, TARS3, TAT, TBL1X, TBL1XR1, TBL1Y,
TBPL1, TBXAS1, TCEA1, TCF3, TCF7L2, TCIRG1, TCN1, TCN2, TDG, TDO2, TDP1, TDP2, TECR, TECRL, TEFM, TENT4A, TEP1, TERF1, TERF2, TERF2IP, TERT, TET1, TET2, TET3, TEX11,
TEX12, TEX2, TFAM, TFAP2B, TFB2M, TFCP2L1, TFPI, TFPT, TGDS, TGFB1, TGFB2, TGFBR1, TGFBR2, TGS1, TH, THAP9, THBS1, THEM4, THEM5, THNSL1, THNSL2, THOC1, THRSP, THTPA, TIAM2,
TICRR, TINF2, TIPARP, TJP2, TK1, TK2, TKFC, TKT, TKTL1, TLCD3B, TLR2, TM7SF2, TMEM115, TMEM14C, TMEM165, TMEM86B, TMLHE, TMX1, TMX4, TNF, TNFRSF19, TNFRSF1A, TNFRSF21, TNFSF11, TNFSF4,
TNKS, TNKS2, TNP1, TNS2, TNXB, TONSL, TOP2A, TOPBP1, TOR1A, TP53, TP53BP1, TP53I3, TP53RK, TP73, TPH1, TPH2, TPI1, TPK1, TPMT, TPO, TPP1, TPR, TPRA1, TPTE2, TRABD2A,
TRABD2B, TRAF6, TRAK1, TRAK2, TRAM2, TRAPPC8, TREH, TRERF1, TREX1, TREX2, TRIB1, TRIB3, TRIM16, TRIM28, TRIM37, TRIOBP, TRIP12, TRIP13, TRMT10C, TRMT61B, TRPC1, TRRAP, TSFM, TSPO, TSSK6,
TST, TTC5, TTN, TTPA, TTR, TUB, TUFM, TUSC3, TWNK, TXN, TXN2, TXNDC12, TXNDC17, TXNDC2, TXNDC8, TXNL1, TXNRD1, TXNRD2, TXNRD3, TYMP, TYMS, TYR, TYRO3, TYRP1, TYW1,
TYW1B, TYW5, UAP1, UBA52, UBB, UBC, UBE2A, UBE2B, UBE2D3, UBE2E1, UBE2G2, UBE2J1, UBE2N, UBE2NL, UBE2T, UBE2U, UBE2V2, UBE2W, UBIAD1, UBR2, UBR5, UCHL5, UCK1, UCK2, UCKL1,
UCN, UCN2, UCP1, UCP2, UCP3, UEVLD, UGCG, UGDH, UGGT1, UGGT2, UGP2, UGT1A1, UGT1A10, UGT1A3, UGT1A4, UGT1A5, UGT1A6, UGT1A7, UGT1A8, UGT1A9, UGT2A3, UGT2B10, UGT2B11, UGT2B15, UGT2B17,
UGT2B28, UGT2B4, UGT2B7, UGT3A1, UGT3A2, UGT8, UHRF1, UIMC1, ULK1, UMPS, UNG, UPB1, UPF1, UPP1, UPP2, UPRT, UQCR10, UQCR11, UQCRB, UQCRC1, UQCRC2, UQCRFS1, UQCRH, UQCRQ, URAD,
UROC1, UROD, UROS, USF1, USP1, USP10, USP15, USP16, USP21, USP22, USP28, USP3, USP30, USP47, USP49, USP51, USP7, UST, UTY, UVRAG, UVSSA, UXS1, VAC14, VAMP2, VAPA,
VAPB, VARS1, VARS2, VAT1, VAT1L, VCAM1, VCAN, VCP, VEGFB, VKORC1, VKORC1L1, VLDLR, VNN1, VNN2, VPS9D1, VRK1, VRTN, VSIG4, VWF, WAC, WARS1, WARS2, WASL, WDFY3, WDR33,
WDR45, WDR45B, WDR48, WDR5, WDR82, WDR93, WDTC1, WIPI1, WIPI2, WNT10B, WNT4, WRN, WWOX, XAB2, XBP1, XDH, XPA, XPC, XRCC1, XRCC2, XRCC3, XRCC4, XRCC5, XRCC6, XYLB,
XYLT1, XYLT2, YARS1, YARS2, YEATS2, YEATS4, YWHAB, YWHAH, YY1, ZBTB32, ZDHHC21, ZFYVE26, ZNF202, ZNF335, ZNF830, ZPR1, ZRANB3, ZSCAN4, ZSWIM7

Link: http://amigo.geneontology.org/amigo/term/GO:0044710
